Organism: Candida tropicalis MYA-3404
Source: Gene Ontology annotations
Aspect: molecular function
Evidence codes: IEA electronic annotation

Genes annotated directly (2):
- CTRG_02606 (pleiotropic drug resistance family ABC transporter): enables, IEA
- MDR1 (Mdr1p): enables, IEA

GO term: fluconazole transmembrane transporter activity
Enables the transfer of fluconazole from one side of a membrane to the other. Fluconazole is an antifungal drug used for oral candidiasis and cryptococcal meningitis; it is still under study for treatment of vaginal candidiasis and other fungal infections.
Identifier: GO:0015244
Parent terms: is a alcohol transmembrane transporter activity; is a azole transmembrane transporter activity
